Organism: Rattus norvegicus
Source: Enrichr library MoTrPAC 2023
Set type: genes responding to endurance training in rat tissues
Resource: https://motrpac-data.org/

Up-regulated or higher (12):
AABR07006049.2, AABR07035479.1, AC110709.1, Casp6, Clip3, Cyp51, Eno2, Erg28, Hdac6, Lig1, Lss, Syne4

Down-regulated or lower (8):
- Aldh18a1 (aldehyde dehydrogenase 18 family, member A1)
- AABR07064503.1
- LOC691427
- Cyp4a2 (cytochrome P450, family 4, subfamily a, polypeptide 2)
- AABR07002870.2
- Mast4 (microtubule associated serine/threonine kinase family member 4)
- Ak4 (adenylate kinase 4)
- Ccnd1 (cyclin D1)

Gene list: T68-Liver Male 2W
